Organism: Gallus gallus
Source: Gene Ontology annotations
Aspect: biological process
Evidence codes: IEA electronic annotation

Genes annotated directly (2):
- OAZ2 (ornithine decarboxylase antizyme 2): involved in, IEA
- OAZ1 (ornithine decarboxylase antizyme 1): involved in, IEA

GO term: negative regulation of polyamine transmembrane transport
Any process that stops, prevents or reduces the frequency, rate or extent of polyamine transmembrane transport.
Identifier: GO:1902268
Synonyms: down regulation of polyamine transmembrane transport; down-regulation of polyamine transmembrane transport; downregulation of polyamine transmembrane transport
Parent terms: is a negative regulation of transmembrane transport; is a regulation of polyamine transmembrane transport
Regulates: negatively regulates polyamine transmembrane transport
